GO term: regulation of mRNA stability
Species: Gallus gallus
Database: Gene Ontology annotations
Description: Any process that modulates the propensity of mRNA molecules to degradation. Includes processes that both stabilize and destabilize mRNAs.
Identifier: GO:0043488
Parent terms: is a regulation of RNA stability; is a regulation of mRNA catabolic process
Child terms with annotated genes: regulation of mRNA stability involved in response to stress (1); regulation of mitochondrial mRNA stability (7); mRNA stabilization (43); mRNA destabilization (57); regulation of nuclear-transcribed mRNA catabolic process, deadenylation-dependent decay (19); regulation of 3'-UTR-mediated mRNA stabilization (7)
Aspect: biological process
Evidence codes: IBA biological aspect of ancestor; IEA electronic annotation; ISS sequence or structural similarity

Genes annotated directly (7):
- PUM1 (pumilio RNA binding family member 1): involved in, IBA
- ZC3H14 (zinc finger CCCH-type containing 14): involved in, IEA; IBA
- KHSRP (KH-type splicing regulatory protein): involved in, ISS; IBA
- RBM24 (RNA binding motif protein 24): involved in, ISS
- FMR1 (Fragile X messenger ribonucleoprotein 1): involved in, IBA
- PUM2 (pumilio RNA binding family member 2): involved in, IBA; IEA
- FXR1 (FMR1 autosomal homolog 1): involved in, IBA

Genes annotated directly: involved in, IEA (14):
- YTHDF3 (YTH N6-methyladenosine RNA binding protein 3)
- VIM (vimentin)
- ALKBH5 (alkB, alkylation repair homolog 5 (E. coli))
- PIAS4 (protein inhibitor of activated STAT 4)
- DCP2 (decapping mRNA 2)
- YTHDF2 (YTH domain family, member 2)
- METTL16 (methyltransferase like 16)
- DHX36 (DEAH-box helicase 36)
- ZFP36L2 (ZFP36 like 2 zinc finger CCCH-type)
- RBM33 (RNA binding motif protein 33)
- ZFP36L1 (ZFP36 like 1 zinc finger CCCH-type)
- SENP1 (SUMO specific peptidase 1)
- SAMD4A (sterile alpha motif domain containing 4A)
- RC3H1 (ring finger and CCCH-type domains 1)

Further genes annotated to more specific terms (94):
- TENT5A (terminal nucleotidyltransferase 5A)
- MEIOC (meiosis specific with coiled-coil domain)
- GIGYF2 (GRB10 interacting GYF protein 2)
- ZC3H12D (zinc finger CCCH-type containing 12D)
- TBRG4 (transforming growth factor beta regulator 4)
- IGF2BP2 (insulin like growth factor 2 mRNA binding protein 2)
- FAM46B (family with sequence similarity 46 member B)
- ZC3H12B (zinc finger CCCH-type containing 12B)
- CNOT8 (CCR4-NOT transcription complex subunit 8)
- CNOT4 (CCR4-NOT transcription complex subunit 4)
- UPF1 (UPF1, RNA helicase and ATPase)
- HELZ (helicase with zinc finger)
- DIS3L2 (DIS3 like 3'-5' exoribonuclease 2)
- CNOT7 (CCR4-NOT transcription complex subunit 7)
- PAN3 (poly(A) specific ribonuclease subunit PAN3)
- EIF4ENIF1 (eukaryotic translation initiation factor 4E nuclear import factor 1)
- GDNF (glial cell derived neurotrophic factor)
- LARP1B (La ribonucleoprotein domain family member 1B)
- CSDE1 (cold shock domain containing E1)
- IKBKE (inhibitor of nuclear factor kappa B kinase subunit epsilon)
- HNRNPD (heterogeneous nuclear ribonucleoprotein D)
- YBX1 (Y-box binding protein 1)
- PNLDC1 (PARN like, ribonuclease domain containing 1)
- PIWIL1 (piwi like RNA-mediated gene silencing 1)
- LARP1 (La ribonucleoprotein domain family member 1)
- ADARB2 (adenosine deaminase, RNA specific B2 (inactive))
- CPEB3 (cytoplasmic polyadenylation element binding protein 3)
- HNRNPA0 (heterogeneous nuclear ribonucleoprotein A0)
- PLEKHN1 (pleckstrin homology domain containing, family N member 1)
- TRIM71 (tripartite motif containing 71)
- LSM1 (LSM1 homolog, mRNA degradation associated)
- ZCCHC11 (zinc finger CCHC-type containing 11)
- NANOS1 (nanos C2HC-type zinc finger 1)
- MAPKAPK2 (MAPK activated protein kinase 2)
- NOCT (nocturnin)
- A0A8V0YHR3
- FASTKD3 (FAST kinase domains 3)
- TRAF5 (TNF receptor associated factor 5)
- ARID5A (AT rich interactive domain 5A (MRF1-like))
- SRSF1 (serine and arginine rich splicing factor 1)
- IGF2BP3 (insulin like growth factor 2 mRNA binding protein 3)
- FAM46C (family with sequence similarity 46 member C)
- PATL1 (PAT1 homolog 1, processing body mRNA decay factor)
- DCP1A (decapping mRNA 1A)
- DAZL (deleted in azoospermia like)
- PNPT1 (polyribonucleotide nucleotidyltransferase 1)
- ZC3H12C (zinc finger CCCH-type containing 12C)
- LOC769510 (uncharacterized LOC769510)
- MOV10 (Mov10 RISC complex RNA helicase)
- RC3H2 (ring finger and CCCH-type domains 2)
- PAN2 (PAN2 poly(A) specific ribonuclease subunit)
- ELAVL4 (ELAV like RNA binding protein 4)
- NRDE2 (NRDE-2, necessary for RNA interference, domain containing)
- ANGEL2 (angel homolog 2)
- PATL2 (PAT1 homolog 2)
- AXIN2 (axin 2)
- HNRNPU (heterogeneous nuclear ribonucleoprotein U)
- THRAP3 (thyroid hormone receptor associated protein 3)
- DCP1B (decapping mRNA 1B)
- ZC3H12A (zinc finger CCCH-type containing 12A)
- IGF2BP1 (insulin like growth factor 2 mRNA binding protein 1)
- FASTKD5 (FAST kinase domains 5)
- FASTKD2 (FAST kinase domains 2)
- QKI (QKI, KH domain containing RNA binding)
- FASTK (Fas activated serine/threonine kinase)
- PAIP1 (poly(A) binding protein interacting protein 1)
- ZCCHC6 (zinc finger CCHC-type containing 6)
- CNOT1 (CCR4-NOT transcription complex subunit 1)
- PAPD7 (poly(A) RNA polymerase D7, non-canonical)
- AGO3 (argonaute 3, RISC catalytic component)
- TRAF2 (TNF receptor associated factor 2)
- RBM47 (RNA binding motif protein 47)
- E2F1 (E2F transcription factor 1)
- FAM76B (family with sequence similarity 76 member B)
- MYD88 (MYD88 innate immune signal transduction adaptor)
- PABPN1L (poly(A) binding protein nuclear 1 like, cytoplasmic)
- PAPD5 (poly(A) RNA polymerase D5, non-canonical)
- DND1 (DND microRNA-mediated repression inhibitor 1)
- YTHDF1 (YTH N6-methyladenosine RNA binding protein 1)
- AGO2 (argonaute 2, RISC catalytic component)
- TIRAP (TIR domain containing adaptor protein)
- BOLL (boule homolog, RNA binding protein)
- METTL14 (methyltransferase like 14)
- FTO (FTO, alpha-ketoglutarate dependent dioxygenase)
- PARN (poly(A)-specific ribonuclease)
- FAM46D (family with sequence similarity 46 member D)
- CNOT9 (CCR4-NOT transcription complex subunit 9)
- TARDBP (TAR DNA binding protein)
- TNRC6C (trinucleotide repeat containing 6C)
- VIP (vasoactive intestinal peptide)
- PDE12 (phosphodiesterase 12)
- RIDA (reactive intermediate imine deaminase A homolog)
- DCPS (decapping enzyme, scavenger)
- FASTKD1 (FAST kinase domains 1)
